Gene set: Familial erythrocytosis 1
Species: Homo sapiens
Database: Enrichr library Rare Diseases AutoRIF ARCHS4 Predictions
Set type: genes associated with a disease
Resource: https://amp.pharm.mssm.edu/geneshot/

Genes (200):
BAZ2A MARK2 TNFRSF1A PREX1 TRAPPC10 FMNL1 ZNF710 GMIP ACSL1 ABCA7 ATXN2L MCL1 RPS6KA1 ABTB1 FBRS PPP1R9B ZYX TNFRSF10C FGR CXCR1 ADGRG3 MBD6 TFE3 ARRB2 PXN
ERF LDB1 DIAPH1 TRAPPC14 GAK SPI1 IL17RA SIRPB1 SUPT6H ADAM8 ACIN1 NAMPT MMP25 THEMIS2 PHC2 RNF149 CMTR1 ATG16L2 OGFR ITGAX SIGLEC5 ARHGEF2 BAG6 ITPRIP KDM2A
KDM6B MYH9 ELF4 HNRNPUL1 ULK1 ANAPC2 RXRA MAPK14 GRK6 DENND4B GNB2 NFAM1 WDR81 STAT6 ARAP1 NBEAL2 SLC6A6 VSIR USP19 SBNO2 UBN1 RARA PRMT2IP EML3 HAL
CNOT3 LRCH4 FURIN SF1 NADK EFHD2 PCNX3 UPF1 ATXN7L3 EHBP1L1 BCL3 NUCB1 IGF2R TGOLN2 ALOX5 CHST15 ZNF592 LRP10 RP11-206L10.2 GNAI2 TMEM127 KHNYN STK40 HCK RAB35
MED25 DOK3 REXO1 NCF1B DENND3 CLASRP PNPLA6 MAPKAPK2 FPR1 CEACAM3 MYO9B P2RY13 LYN ZSWIM8 KDM5C PPP1R18 RAPGEF1 STXBP2 R3HDM4 FPR2 CTDSP1 PICALM SP1 LILRB3 WDTC1
PACSIN2 SEC14L1 AC018755.18 MOGS PBX2 ANXA11 PRRC2A SRCAP ISY1-RAB43 LENG8 ZDHHC5 POLR2A MAP3K3 FOXO4 TGFB1 SMAP2 PACS1 DNM2 PRKCD GRK2 TLN1 HCAR2 WAS AQP9 FOSL2
PLCB2 TLR2 ELL CIC STX11 IQSEC1 INPPL1 SH3BP5L MINK1 FAM157A SUN2 GLT1D1 VASP DHX34 ARHGAP30 ADGRE5 TRIM25 XPO6 KLF13 NOD2 ZDHHC18 APOBR NOP9 STAT5B TAOK2
ARHGAP27 PROK2 ATG2A FRAT1 TYK2 NCF2 CSF2RB PPP6R1 TCIRG1 UNC13D DCAF15 MYO1F MXD1 TREM1 BCL6 KMT2B SRRM2 ZNF865 DYSF CSNK1G2 RELT AP5B1 TREML2 AKT1 PHRF1
